# mitotic spindle midzone assembly

Organism: Candidozyma auris
Source: Gene Ontology annotations
Aspect: biological process
Evidence codes: IEA electronic annotation

The cell cycle process in which the aggregation, arrangement and bonding together of a set of components forms the spindle midzone.

Genes annotated directly (2):
- B9J08_003034: acts upstream of or within, IEA
- B9J08_003220: acts upstream of or within, IEA

Identifier: GO:0051256
Synonyms: mitotic spindle midzone biogenesis; mitotic spindle midzone biosynthesis; mitotic spindle midzone formation; spindle midzone assembly involved in mitosis; spindle midzone biogenesis involved in mitosis; spindle midzone formation involved in mitosis
Parent terms: is a spindle midzone assembly; is a mitotic cell cycle process; part of mitotic spindle elongation; part of mitotic spindle assembly
